# ABplapaaaap

Organism: Caenorhabditis elegans
Source: WormBase anatomy annotations

embryonic cell

Genes expressed here (4):
- egl-18 (Putative transcription factor egl-18): WBPaper00004833
- elt-6 (Transcription factor elt-6): WBPaper00004833
- hcp-3 (Histone H3-like centromeric protein hcp-3): uncertain, WBPaper00005281
- ten-1 (EGF-like domain-containing protein;Teneurin-1;Tox-GHH domain-containing protein): WBPaper00025239

Genes expressed here: enriched, WBPaper00061340 (298):
acox-1.5, adt-1, akt-1, alr-1, aqp-12, arl-13, arl-3, arl-6, arrd-4, asp-4, ast-1, atf-2, bam-2, bath-3, bath-38, bbs-1, bbs-2, bbs-4, bbs-5, bbs-8, bbs-9, bed-3, bmk-1, bug-1, C03C10.2,
C04A11.2, C06A6.7, C08F1.10, C09G4.4, C16B8.4, C17E4.1, C17E4.19, C18E3.3, C23F12.4, C27A2.8, C28C12.1, C32D5.8, C40A11.6, C42D4.18, C43D7.8, C43H6.6, C45B11.8, C54E10.6, cank-26, ccep-135, ccep-290, ccpp-1, cdc-26, cdh-3, cec-8,
ceh-13, ceh-43, ceh-48, ceh-57, che-10, che-11, che-13, che-2, citk-1, cki-1, clc-6, cnd-1, cnt-2, crb-1, cutl-6, cyk-4, daf-10, daf-19, daf-41, del-2, dhhc-11, dmsr-8, dnj-28, dro-1, dyf-1,
dyf-11, dyf-13, dyf-17, dyf-18, dyf-2, dyf-3, dyf-5, dyf-7, dylt-2, dzpr-1, EEED8.15, egl-30, egl-43, egl-44, egl-46, enee-1, eva-1, F08C6.5, F10E7.1, F12E12.1, F13E9.11, F15G9.1, F18C5.10, F19G12.3, F23B12.4,
F26F4.8, F32E10.5, F38B7.3, F38G1.3, F39B2.3, F41C3.7, F43D2.6, F48E3.9, F52B5.7, F53C11.5, F53G12.4, F54D5.5, F54E4.3, F54E7.9, F55D12.1, F57A8.1, F58F9.1, F58G1.7, F58H1.7, F59B10.2, famh-161, fbxb-100, fbxb-42, fbxb-43, fbxb-44,
fbxb-69, fbxb-77, fbxb-85, fbxb-88, fdgt-2, fkh-8, fsn-1, gasr-8, gip-1, gogo-1, gtf-2H1, H37A05.4, ham-1, hbl-1, hil-2, hil-3, hil-7, his-24, hlh-17, hlh-3, hmg-1.1, hmg-1.2, hmg-11, ife-1, ift-139,
ift-20, ift-43, ift-74, ift-81, ifta-1, ifta-2, igcm-4, inpp-4B, irld-47, jbts-14, K04F10.2, K07C11.10, K11H12.7, knl-2, kola-3, lelo-3, lem-3, lgc-20, lgl-1, lin-17, lin-31, lin-42, lin-5, M01B2.10, mab-20,
madf-5, maph-9, mapk-15, mcm-10, mec-6, mix-1, mks-1, mks-2, mks-3, mks-5, mks-6, mksr-2, mnk-1, mob-3, nape-2, nhr-91, nlg-1, nlr-1, nphp-1, nphp-4, nssp-73, nud-1, osm-1, osm-12, osm-5,
osm-6, pan-1, phac-1, phf-10, plin-1, plk-1, pmp-3, pop-1, ptc-1, R01H2.8, R02D5.1, R03G5.6, R05H11.2, R07E3.7, R07E5.17, R12H7.4, R13A5.11, R166.3, rab-10, rab-28, ral-1, rev-1, rig-5, riok-1, rmd-3,
rpap-2, rpi-2, rsa-1, rsa-2, sax-7, set-2, sgo-1, skr-19, skr-20, skr-21, slcr-46.1, smu-2, spp-22, srh-15, sri-65, srlf-31, srv-13, ssq-1, swsn-9, syd-9, sysm-1, T01D3.3, T02G5.3, T05B11.7, T07D4.2,
T08B2.15, T09B4.5, T13A10.2, T13A10.64, T23C6.4, T26A8.3, T28B8.1, T28F2.2, talp-3, tba-9, tbca-1, tbcb-1, tcl-2, tctn-1, tmem-107, tmem-138, tmem-17, tmem-218, tmem-231, trpp-12, ttc-5, ugt-50, unc-2, unc-62, unc-83,
unk-1, ver-3, vti-1, wdr-60, wrm-1, xbx-1, xbx-4, Y17D7B.10, Y17G9B.2, Y22D7AL.4, Y34D9A.3, Y37H9A.5, Y39B6A.43, Y50C1A.2, Y50D7A.10, Y53G8AM.7, Y69A2AR.32, ZC13.2, ZK287.1, ZK682.7, ZK813.5, ZK930.6, ZK973.11

Identifier: WBbt:0006592
Parent terms: is a embryonic cell
